# Fanconi-Bickel syndrome

Organism: Homo sapiens
Source: Rat Genome Database disease ontology annotations
Evidence codes: IAGP association of genotype and phenotype

A glucose metabolism disease characterized by hepatorenal glycogen accumulation, proximal renal tubular dysfunction, and impaired utilization of glucose and galactose that has material basis in homozygous or compound heterozygous mutations in the SLC2A2 gene on chromosome 3q26.2.

Genes annotated directly (2):
- SLC2A2 (solute carrier family 2 member 2): IAGP from ClinVar; IAGP from OMIM; IAGP from ClinVar PMID:10987651; 8 more
- LDHA (lactate dehydrogenase A): IAGP from ClinVar; IAGP from ClinVar PMID:25741868; IAGP from ClinVar PMID:28492532

Identifier: DOID:0070562
Synonyms: FBS; glycogenosis, Fanconi type
Parent terms: is a autosomal recessive disease; is a glucose metabolism disease
